Organism: Homo sapiens
Source: Harmonizome dataset JASPAR Predicted Human Transcription Factor Targets 2025
Set type: transcription factor
Association: target gene-transcription factor associations predicted using known transcription factor binding site motifs
Measurement: association by computational motif search

Genes (889):
POTEM, POTEH, AFDN, TMEM204, DPEP3, UBE3C, DAZAP1, SORCS3, EOLA2, MAP7D2, H3C7, H2BC4, TFDP1, POTEJ, MPC1L, NR0B1, GJA3, USP32, TSTD1, TERT, ZNF787, RGPD3, LONP1, ABCB6, DDX24,
IFI27L1, DYNLL1, ENO1, CRH, FBXO33, RSPO4, BTBD9, SRSF1, RAB3A, MOCOS, PALM2AKAP2, PTPN3, H4C15, NEFL, H3C13, CHD1, PUDP, CATSPERD, PGP, CTDP1, ADRB3, RPL14, TMEM229A, ASB13, KCNG3,
ATRN, VWCE, LARP4B, CNOT9, USP37, GALNT18, SLC52A2, SFRP1, DHCR24, CDON, TBC1D3G, SLC19A1, KRT19, H2AC11, HECTD1, DDX51, PAFAH1B2, CDC42BPB, MRPS34, SPNS1, RTN4RL2, NOA1, HRAS, TIMM13, NAB2,
CHTF18, RBKS, ATP9B, CERS1, ABHD15, HOXA4, TMEM243, MAPK12, HLA-C, CHSY1, TXN2, KCNA3, DVL1, PDZRN3, KCNA7, CPNE2, SH3GLB2, UCKL1, TRIM3, RNASE12, KRTAP10-6, ETF1, LRRC10B, SYNGR1, NDN,
ARC, IBA57, SACK1F, TRIM33, MRFAP1L1, SEPHS2, METTL26, MCRIP2, LCMT2, MAPDA, PCGF3, YDJC, TENT5A, ARHGAP28, NRN1, ANAPC7, LRRC26, DCLK3, DEXI, TMED10, SAMD1, FOXH1, HDAC3, RELL2, SNRNP25,
POLR3K, COLEC12, DUT-AS1, KDM4B, CREG2, TMEM61, CIART, PPP4R1, RBM38, FAM181B, SMIM36, PLPP2, IFRD2, DUS3L, POGZ, KCNQ2, CHIC2, PROC, CSF2RA, CCDC169-SOHLH2, WT1, ARHGAP12, TIMM21, PHF13, NOC4L,
VPS9D1, RPRML, SDF2, ANKRD16, SLC35E2B, HYOU1, GDNF, SDHAF1, CDK2AP1, ERICH6, SFTPD, PAX8, LRRC61, ACTR3C, ACD, IQCE, SCRT2, ADRA2C, RNASEH2A, GSTCD, SMIM44, RAP2B, SPNS2, DRD1, GTF2IRD2B,
MAN2B1, DDX41, H2AC19, PXDN, ADAMTS1, SMCHD1, RIN1, COASY, OPRK1, TARS1, TESC, SAXO2, ATP2B3, ARPC2, SLC1A6, ABCA5, LOC100288966, DUSP22, PTPN5, IMMT, WDR27, CPSF1, ASCL2, ENOX1, MMAB,
ONECUT2, OR6B2, CHAMP1, FAM110C, DNAJC2, POMT1, TCFL5, CORO1C, CLEC4C, DUS4L, MTA3, GAD2, TMOD3, CACNB4, TENT4A, CAMK1D, GPR68, ZNF852, RHOV, RABGGTA, PREX1, MTIF3, NAPSA, GSC, SLC75A1,
CFAP276, FADD, ESYT2, THRB, GLIS2, PMEPA1, PTCHD3, GNB4, INO80C, YARS2, GPR155, RNF149, MAP2K7, TIGD2, FAM13A, PRDX5, TSSK6, NDUFA13, PCYT2, FAM78A, ZBED1, DHRSX, STAT1, GSPT1, LPAR1,
NSMCE1, TAGLN2, TAF11, ANKS1A, CCDC27, PEBP4, PKP3, LYPD1, SMG1, FBXL16, FBXL15, SUN1, ING3, NUCB2, PIK3C2A, BCL11B, SNX30, CORIN, TWNK, UBALD1, TACSTD2, JAK1, ZCCHC2, SLC22A3, FBXL14,
SAFB, GLCE, BCLAF1, CSAD, POPDC1, NEMP2, UBE2R2, PRAF2, POLR2B, ATP7A, PGK1, LIPT2, POLD3, CBX7, ARHGAP35, HUS1B, SEC61B, ALG2, DERPC, CHTF8, GBE1, RNASET2, RSPO2, JMJD8, BEND4,
SCNN1D, TCF15, MANSC1, JUN, CITED2, CYB561, SACK1H, NCKIPSD, SLC7A5, LZIC, NMNAT1, PHKA1, RAB24, PRELID1, AANAT, UBE2O, LHX5, GMNN, OLFM2, MALT1, RPF2, NXN, ADRA1D, IFFO2, DISC1,
PLXNC1, FREM3, CATSPERQ, ZDHHC23, NFASC, NAT10, EPHB3, CEACAM1, GRPEL1, PCSK1N, H2BC13, CIMIP2C, FKBP6, TRIM50, SLX1B, SLX1A, OXSR1, MRPL45, ARHGAP8, CACNG3, GADD45GIP1, HNRNPL, MTCH2, TTLL12, ANKRD29,
XRN2, DARS2, PRICKLE3, CORO2A, TKTL1, SAP30, TEX28, MTERF3, PTDSS1, CNOT7, SS18, LRRC14, RBM34, YY1AP1, DACH2, ZFAND1, EME2, RPH3AL, USP21, PLXNB2, GLP2R, GSG1L2, PATZ1, PCDH10, NDUFA1,
RNF113A, STK39, STC2, TADA2B, USP40, LASP1, ATOH7, CRLF1, TMEM59L, PPTC7, ZNF565, ATG4B, THAP4, TBC1D3K, L3HYPDH, JKAMP, C8G, FBXW5, CMC1, KRI1, SH3GL1, CLEC14A, SHISA8, ZNF367, AVPR1A,
SSNA1, NKAP, FAM174C, TRANK1, SLC66A2, FGFR3, CABP7, SMARCC1, LDB2, FBXW9, MPZ, FA2H, SH3RF3, MSL3, COA7, MACROD1, CCAR1, NUP58, GTF3A, RNF122, SUPT6H, ARL6IP4, MYO10, TEX30, SEMA4G,
LRPPRC, RSRP1, UBE2S, DUSP2, SMIM10, STMN1, OXCT2, ZFP62, POMP, RBM12B, EFL1, AKAP1, CLCC1, AKNAD1, SEC61G, ZC3H12A, RRP7A, KMT5B, LRRIQ4, LRRC34, SLC22A16, KIAA1549, PAXBP1, RNASEH1, SMAD9,
OCA2, ZNF638, LRP6, ADAMTS16, SYCP2, CPT1A, RNF187, U2AF1, FLRT3, GPRC5B, FAM246A, TINCR, HSFX2, SLC25A1, TET3, COX18, PASD1, DUSP4, ARHGDIA, PLPP1, DHRS13, IGFBP3, VAX1, BCKDHA, EXOSC5,
MBD4, FBXO41, ABCA1, PFKFB4, SHISA3, SRSF4, MRPS6, MAMDC4, HMGA1, SAP130, WEE1, SSBP4, ZNRF3, LRCH2, UXT, WDR91, LRIG3, TMEM203, NDOR1, PRKAR2A, RASA3, NXNL1, FBL, RPS15, OSTM1,
FGF5, RFX5, ADAMTS20, ZKSCAN8, WDR37, IDI1, SMIM39, B3GNT4, PIEZO1, LAPTM5, LTK, EID1, PRKN, GRM5, NCAPG2, IFNLR1, MGARP, SCAPER, WNT10B, ABCD1, FAM50B, MYL6, GJD2, RABGAP1L, OTUD7A,
RNF19B, D2HGDH, PFN3, MTUS1, WLS, SLIT3, RB1, MZB1, RWDD4, SPOP, NKX1-1, PDS5A, ALG14, FGF18, TYSND1, USP6NL, GALNT12, EPX, TTC14, NXF1, CFH, SGSM2, MAP3K9, RALGAPA2, RYK,
ZNF32, PTS, WDR83, ST8SIA4, DAPK3, TXNDC5, STKLD1, OR10Q1, PNMA3, ADGRF3, KLF16, EPB41L4B, EVL, INSL3, HLA-DRB5, PF4, SCO2, POLR3B, PKDREJ, MAX, SLC25A39, WNT7B, PGPEP1, CNOT10, CTAGE8,
CTAGE6, PYGL, ANP32E, LIMD2, PCID2, UCK1, ZNF341, KLF15, PIP5KL1, H2AB2, H3-3B, PGM2, EDAR, USP28, ASXL1, SLC9A3, FAM117B, AUTS2, RAB30, DRD4, CEND1, DIS3, PIBF1, SPON2, AUH,
RPL34, IGHMBP2, ARIH1, MIB2, PXMP2, NANS, DNAAF11, NDUFAF6, SLC19A2, PRICKLE1, MYOCD, GDPD5, TMEM18, PSMA7, SS18L1, DOK7, GNB5, CCDC169, SPEF1, EYA2, HDGFL2, CDIP1, YAF2, PPHLN1, RBBP7,
CDK16, TPSG1, FBXO5, LMO1, NSUN7, NTSR2, ADAM23, EIF2S2, CIPC, GFPT1, KIF3A, ISG15, VHL, GADD45B, FAM149A, LILRB5, EIF4E1B, SNCB, CAMKV, HP1BP3, TTC22, ARL4C, ITGA11, EPRS1, WDR47,
WDR44, ANK3, UTP20, SCUBE1, ZNHIT2, COX6A2, GNAT2, PYDC1, HCFC2, COL18A1, H2AC20, APOC3, POU3F3, AHNAK2, CHKB, GLB1, TMPPE, NRG1, OR51S1, KLKB1, ADORA3, CHRDL1, TANC2, KIF12, PCNX4,
OLA1, ELAVL1, BLACAT1, RPUSD1, TMEM41A, EN2, SLC43A1, PCDHAC1, NFKBIA, PLEC, PLVAP, ASL, CASZ1, POLRMT, IRS4, TUBA3C, DNAAF9, DIP2C, DDX3Y, SLC25A31, SIGMAR1, ANKMY1, HPS3, POTEA, CRAMP1,
STIMATE, IFT140, STIMATE-MUSTN1, CIMAP1D, TACR1, BRD10, IGFBPL1, FASN, WDR1, PNMA6E, TERB1, GPN2, RASAL1, NRCAM, FUCA2, POU3F1, FAM89A, LEO1, DPEP1, DOLPP1, FBXL20, FKBP1C, KBTBD7, GNG3, PLPP5,
CHRNA3, NPLOC4, CKB, CSP2, KMT5C, SCCPDH, RELB, MTLN, PTPRU, SAPCD2, CDV3, LYN, ARAF, TPGS2, KIAA1328, CCDC85C, RASGEF1A, ST20-MTHFS, TOPORS, CDC34, ACVR2A, SLC30A6, PIK3CA, DENND5B, AURKC,
UNC5C, EFHD2, TRIM17, RRAGD, PANX2, PRRT1B, TRADD, ADCY6, CNKSR3, GUCA2A, ARL15, IQSEC2, KCNJ12, CSNK1G2, KCTD12, SSX2IP, CDIPT, RAVER1, CYTH1, TXLNB, MCUR1, CDC37, RPS19BP1, MRPL40, SLC51B,
USP48, SLFN11, IL15RA, CD164, DENND1C, FKBP10, P3H4, IFIT5, SCGB1D1, DMAC2L, GIT1, HSPH1, ZC3H14, ARHGAP31, KRTAP10-2, FAM168B, ZNF667, PEX14, QSOX2, RAB35, ALDH1L2, PPP1R14A, KRTAP10-1, LRP5, BTBD1,
TRMU, OLIG1, TMEM95, LAGE3, PLD2, CA2, MPLKIP, KRTAP2-3, KIAA0930, NBPF11, ELOA, VAV2, TLE6, DPP4, BHLHE41, CENATAC, INTU, DACT2, IFT25, CCT8, QTGAL, ZNF141, EEF1AKMT4-ECE2, RAB20, LIAT1,
DESI2, NDUFV2, MOSMO, EHMT2, RAP1GDS1, P4HB, HNRNPC, CYBC1, ETNPPL, FLYWCH2, GPIHBP1, TSPY10, TSPAN5, RAPGEF6, APRT, KANSL2, TMEM135, MED13, ORMDL2, JADE2, CISD1, HAGHL, ZNF445, CAPN12, SPAG11B,
REV1, FMC1-LUC7L2, JAG1, PPP1R1B, NDUFA3, OSCAR, TBC1D17, KCNH8, TMEM9, MYO1D, IGFBP5, AGAP1, RNASE7, EZH2, SELENOV, TMEM80, GLYR1, CT45A8, KASH5, ZNF740, NUDT18, GOLGA8A, POLR1D, F8, TRIM9,
PIAS4, SEC11A, CCDC22, METTL5, DDX55, KIAA0319, APOBEC2, EBF3, RABL3, GTF2E1, DRC9, LMLN, OSBPL2, RNF103-CHMP3

Set: EPAS1
endothelial PAS domain protein 1. This gene encodes a transcription factor involved in the induction of genes regulated by oxygen, which is induced as oxygen levels fall. The encoded protein contains a basic-helix-loop-helix domain protein dimerization domain as well as a domain found in proteins in signal transduction pathways which respond to oxygen levels. Mutations in this gene are associated with erythrocytosis familial type 4. [provided by RefSeq, Nov 2009] (NCBI Entrez Gene Database, 2034)
Link: https://ncbi.nlm.nih.gov/gene/2034
